Transcription factor: dpy-28 (Condensin complex subunit 1)
Species: Caenorhabditis elegans
Database: TransmiR v3, ChIP-seq

Level 1: binding at a predicted promoter (37):
cel-mir-1018, cel-mir-1819, cel-mir-1829b, cel-mir-1829c, cel-mir-2212, cel-mir-2220, cel-mir-2221, cel-mir-230, cel-mir-239a, cel-mir-248, cel-mir-249, cel-mir-254, cel-mir-34, cel-mir-392, cel-mir-4807, cel-mir-4808, cel-mir-4809, cel-mir-4810a, cel-mir-4810b, cel-mir-4812, cel-mir-4921, cel-mir-4923a, cel-mir-4923b, cel-mir-4925, cel-mir-51,
cel-mir-52, cel-mir-5592-2, cel-mir-58a, cel-mir-62, cel-mir-75, cel-mir-78, cel-mir-799, cel-mir-800, cel-mir-8186-1, cel-mir-82, cel-mir-8200, cel-mir-84

Level 2: binding at a promoter supported by high-throughput data (13):
cel-mir-73, cel-mir-56, cel-mir-66, cel-mir-49, cel-mir-2215, cel-mir-74, cel-mir-65, cel-mir-229, cel-let-7, cel-mir-54, cel-mir-64, cel-mir-55, cel-mir-47
